Relations of Homo sapiens ADD1 in curated interaction databases, through Pathway Commons

ADD1 interacts with ACTB (BioGRID) [PMID 34079125, 35271311]; ACTC1 (BioGRID) [PMID 30890647]; ACTG1 (BioGRID) [PMID 35271311]; ADD2 (IntAct/BioGRID/HPRD) [PMID 7490111, 28514442, 33961781]; ADD3 (IntAct/BioGRID) [PMID 26496610, 33961781]; AHCY (IntAct) [PMID 28877994]; AIRIM (BioGRID) [PMID 32296183]; ANKRD29 (IntAct/BioGRID) [PMID 26186194, 28514442, 33961781]; ARF6 (BioGRID) [PMID 34079125]; ARL13B (BioGRID) [PMID 35844135]; ARL14 (BioGRID) [PMID 35844135]; ARL15 (BioGRID) [PMID 35844135]; ASMTL (BioGRID) [PMID 35831314]; ATL2 (IntAct/BioGRID) [PMID 26496610]; ATP1A1 (HPRD) [PMID 10516168]; ATP6V1D (BioGRID) [PMID 33961781]; BAP1 (BioGRID) [PMID 35446349]; C11orf52 (BioGRID) [PMID 34079125]; C9orf78 (BioGRID) [PMID 35241646]; CADPS (BioGRID) [PMID 33961781]; CALM1 (HPRD) [PMID 8663089]; CALM2 (HPRD) [PMID 8663089]; CALM3 (HPRD) [PMID 8663089]; CAPZA2 (IntAct/BioGRID) [PMID 26496610]; CASP3 (HPRD) [PMID 10823823].
ADD1 interacts with CAV1 (BioGRID) [PMID 34079125]; CDH1 (BioGRID) [PMID 25468996]; CDK1 (BioGRID) [PMID 24379415]; CDK9 (BioGRID) [PMID 26209609]; CDKL2 (IntAct/BioGRID) [PMID 32707033]; CDKN2AIP (IntAct/BioGRID) [PMID 26496610]; CEP135 (IntAct) [PMID 35709258]; CFTR (IntAct) [PMID 36012204]; CIC (BioGRID) [PMID 29844126]; CRYAA (IntAct) [PMID 32814053]; CSNK2B (IntAct/BioGRID) [PMID 21900206]; CTTN (IntAct) [PMID 28877994]; CUL4A (BioGRID) [PMID 32235678]; CXADR (BioGRID) [PMID 34079125]; DAPK1 (IntAct/BioGRID) [PMID 32707033]; DNAJC5 (BioGRID) [PMID 33957083]; DPPA4 (IntAct/BioGRID) [PMID 26186194, 28514442, 33961781]; DST (BioGRID) [PMID 26496610]; DYNC1I2 (BioGRID) [PMID 26344197]; DYNLT1 (BioGRID) [PMID 26638075]; EBAG9 (BioGRID) [PMID 34079125]; EPB41L4A (BioGRID) [PMID 34079125]; ESR2 (BioGRID) [PMID 29509190]; FAM78A (BioGRID) [PMID 26186194]; FAS (BioGRID) [PMID 34917906].
ADD1 interacts with FLOT1 (BioGRID) [PMID 34079125]; GBP2 (IntAct/BioGRID) [PMID 28514442, 33961781]; GEMIN7 (IntAct/BioGRID) [PMID 21900206]; GLDC (BioGRID) [PMID 34244482]; GSK3A (BioGRID) [PMID 36779422]; GSK3B (BioGRID) [PMID 36779422]; HAPSTR1 (BioGRID) [PMID 35776542]; HASPIN (IntAct/BioGRID) [PMID 32707033]; HDAC1 (BioGRID) [PMID 17074803]; HDAC6 (BioGRID) [PMID 35676659]; HEXA (BioGRID) [PMID 35831314]; HMG20A (IntAct/BioGRID) [PMID 25416956]; HRAS (BioGRID) [PMID 30442766]; HSF2BP (BioGRID) [PMID 32296183]; HSPG2 (IntAct/BioGRID) [PMID 26496610]; HSPH1 (BioGRID/HPRD) [PMID 14733918]; ID2 (HPRD) [PMID 10585876]; ID3 (HPRD) [PMID 10585876]; IFI16 (BioGRID) [PMID 25693804]; INF2 (IntAct/BioGRID) [PMID 26496610]; IQGAP1 (IntAct/BioGRID) [PMID 26496610]; JUN (IntAct) [PMID 25609649]; KCNK3 (IntAct) [PMID 36012204]; KLHL42 (BioGRID) [PMID 32296183]; KRAS (BioGRID) [PMID 30442766, 34079125].
ADD1 interacts with LAMP1 (IntAct/BioGRID) [PMID 29568061, 34079125]; LAMTOR1 (BioGRID) [PMID 34079125]; LMNA (BioGRID) [PMID 35831314]; LRWD1 (IntAct/BioGRID) [PMID 26496610]; LYN (BioGRID) [PMID 34079125]; MAP1LC3B (IntAct/BioGRID) [PMID 21900206]; MAPRE1 (IntAct/BioGRID) [PMID 26496610]; MAPT (IntAct) [PMID 35063084]; MARCKS (BioGRID) [PMID 34079125]; MMS19 (BioGRID) [PMID 22678362]; MYO10 (BioGRID) [PMID 24379415]; MYO1C (IntAct/BioGRID) [PMID 26496610]; NAA40 (BioGRID) [PMID 33916271]; NAPA (IntAct) [PMID 28877994]; NAPG (IntAct) [PMID 28877994]; NDC80 (BioGRID) [PMID 35831314]; NES (IntAct/BioGRID) [PMID 26496610]; NR2C2 (BioGRID) [PMID 30463901]; NRAS (BioGRID) [PMID 30442766]; NSUN2 (BioGRID) [PMID 35831314]; NTRK1 (BioGRID) [PMID 25921289]; NUBP1 (BioGRID) [PMID 35831314]; NUP54 (IntAct/BioGRID) [PMID 26496610]; OCLN (BioGRID) [PMID 34079125]; PAK1 (IntAct) [PMID 32814053].
ADD1 interacts with PDHA1 (IntAct/BioGRID) [PMID 29128334]; PHGDH (IntAct) [PMID 28877994]; PIM3 (IntAct/BioGRID) [PMID 32707033]; PKM (IntAct) [PMID 24606918]; PLCB3 (BioGRID) [PMID 35831314]; PLCG1 (BioGRID) [PMID 35831314]; PLEKHA4 (BioGRID) [PMID 31091453]; PLEKHA7 (IntAct) [PMID 28877994]; PNKD (BioGRID) [PMID 33961781]; PRKACA (HPRD) [PMID 8810272]; PRKCA (BioGRID) [PMID 9679146]; PRKCD (HPRD) [PMID 8810272]; PRKN (BioGRID) [PMID 35256949]; RAB2A (BioGRID) [PMID 34079125]; RAB35 (BioGRID) [PMID 34079125]; RAC1 (BioGRID) [PMID 31871319]; RAC2 (BioGRID) [PMID 31871319]; RAC3 (BioGRID) [PMID 31871319]; RAF1 (BioGRID) [PMID 36244648]; RANBP9 (BioGRID) [PMID 35833506]; RFX1 (IntAct/HPRD) [PMID 16289097]; RHOD (BioGRID) [PMID 31871319]; RHOF (BioGRID) [PMID 31871319]; RHOG (BioGRID) [PMID 31871319]; RHOH (BioGRID) [PMID 31871319].
ADD1 interacts with RHOJ (BioGRID) [PMID 31871319]; RHOQ (BioGRID) [PMID 31871319]; RHOU (BioGRID) [PMID 31871319]; RIGI (BioGRID) [PMID 32513696]; RND3 (BioGRID) [PMID 31871319]; RNF138 (BioGRID) [PMID 27684187]; RNF144A (BioGRID) [PMID 29212245]; ROCK1 (BioGRID/HPRD) [PMID 10209029, 35831314]; ROCK2 (BioGRID) [PMID 35831314]; RPA1 (BioGRID) [PMID 24332808]; RPA2 (BioGRID) [PMID 24332808]; RPA3 (BioGRID) [PMID 24332808]; RPN1 (IntAct) [PMID 28877994]; RPRD1B (IntAct) [PMID 28877994]; RPSA (IntAct) [PMID 28877994]; RRBP1 (IntAct) [PMID 28877994]; RSPRY1 (IntAct) [PMID 28877994]; SAFB (IntAct) [PMID 28877994]; SDC4 (IntAct) [PMID 28877994]; SEC13 (IntAct) [PMID 28877994]; SEC23A (IntAct) [PMID 28877994]; SEC23B (IntAct) [PMID 28877994]; SEC24C (IntAct) [PMID 28877994]; SEH1L (IntAct) [PMID 28877994]; SEMA7A (IntAct) [PMID 28877994].
ADD1 interacts with SEPHS1 (IntAct) [PMID 28877994]; SEPTIN2 (IntAct) [PMID 28877994]; SEPTIN7 (IntAct) [PMID 28877994]; SERPINH1 (IntAct) [PMID 28877994]; SET (IntAct) [PMID 28877994]; SETD1A (IntAct) [PMID 28877994]; SF1 (IntAct) [PMID 28877994]; SFPQ (IntAct) [PMID 28877994]; SGF29 (IntAct) [PMID 28877994]; SGTA (IntAct) [PMID 28877994]; SH3GL1 (IntAct) [PMID 28877994]; SH3KBP1 (IntAct) [PMID 28877994]; SHKBP1 (IntAct) [PMID 28877994]; SIN3A (BioGRID) [PMID 17074803]; SIPA1L3 (IntAct) [PMID 28877994]; SLBP (IntAct) [PMID 28877994]; SMARCA2 (BioGRID) [PMID 17074803]; SMARCA4 (BioGRID) [PMID 17074803]; SMARCC1 (BioGRID) [PMID 17074803]; SMN1 (IntAct) [PMID 28877994]; SMN2 (IntAct) [PMID 28877994]; SMTN (IntAct) [PMID 28877994]; SNRNP70 (IntAct) [PMID 28877994]; SNW1 (IntAct) [PMID 28877994]; SNX27 (BioGRID) [PMID 34315543].
ADD1 interacts with SNX9 (IntAct) [PMID 28877994]; SORBS1 (IntAct) [PMID 28877994]; SORBS2 (IntAct) [PMID 28877994]; SPINT1 (IntAct) [PMID 28877994]; SPTA1 (HPRD) [PMID 3600811]; SPTAN1 (IntAct/BioGRID) [PMID 26496610, 28877994]; SPTB (BioGRID/HPRD) [PMID 8663089, 9679146]; SPTBN1 (IntAct/BioGRID) [PMID 26496610, 28877994]; SQSTM1 (IntAct) [PMID 28877994]; SRC (IntAct) [PMID 28877994]; SRRM2 (IntAct) [PMID 28877994]; SRRT (IntAct) [PMID 28877994]; SSR1 (IntAct) [PMID 28877994]; STAU1 (BioGRID) [PMID 36232890]; STIP1 (BioGRID) [PMID 33239621]; STK17B (IntAct/BioGRID) [PMID 32707033]; STOML2 (IntAct) [PMID 28877994]; STON2 (IntAct) [PMID 28877994]; STX7 (BioGRID) [PMID 34079125]; SVIL (IntAct/BioGRID) [PMID 26496610]; TBCK (IntAct/BioGRID) [PMID 32707033]; TCTE1 (IntAct) [PMID 26638075]; TIPARP (BioGRID) [PMID 35439318]; TK1 (IntAct/BioGRID) [PMID 21900206]; TLN1 (BioGRID) [PMID 35831314].
ADD1 interacts with TMOD1 (IntAct/BioGRID) [PMID 26496610]; TP53 (BioGRID) [PMID 32807901]; TPM2 (IntAct/BioGRID) [PMID 26496610]; TPM3 (IntAct/BioGRID) [PMID 26496610]; TPM4 (IntAct/BioGRID) [PMID 26496610]; TRIM25 (BioGRID) [PMID 29117863]; TRIM67 (BioGRID) [PMID 36215168]; TUBA1A (IntAct) [PMID 27291054]; TUBB3 (IntAct) [PMID 27291054]; UBIAD1 (IntAct/BioGRID) [PMID 26496610]; USP11 (BioGRID) [PMID 36490346]; VCP (BioGRID) [PMID 23383273]; WDR5 (BioGRID) [PMID 33022573]; XPO1 (BioGRID) [PMID 26673895]; XPO5 (BioGRID) [PMID 35831314]; ZBTB18 (IntAct) [PMID 35800763]; ZDHHC17 (BioGRID) [PMID 24705354]; ZDHHC5 (IntAct) [PMID 31402609]; ZFPL1 (BioGRID) [PMID 34079125]; ZRANB1 (BioGRID) [PMID 35944360].
ADD1 is in a complex with ADD2 (IntAct) [PMID 14681455, 29862265]; ADD3 (IntAct) [PMID 14681455, 29862265].